LINC02102
Homo sapiens, Enrichr library lncHUB lncRNA Co-Expression

Set type: genes whose expression correlates most with the named gene across public RNA-seq samples
Resource: https://amp.pharm.mssm.edu/lnchub/

Genes (100):
- SZT2 (SZT2 subunit of KICSTOR complex)
- NBPF10 (NBPF member 10)
- ZNF354B (zinc finger protein 354B)
- SH2B1 (SH2B adaptor protein 1)
- FAM219B (family with sequence similarity 219 member B)
- ZNF382 (zinc finger protein 382)
- ZNF559-ZNF177 (ZNF559-ZNF177 readthrough)
- OR2A2 (olfactory receptor family 2 subfamily A member 2)
- RBM6 (RNA binding motif protein 6)
- GNRH1 (gonadotropin releasing hormone 1)
- TSSK3 (testis specific serine kinase 3)
- ZNF83 (zinc finger protein 83)
- NPIPA9 (nuclear pore complex interacting protein family member A9)
- SPEG (striated muscle enriched protein kinase)
- ZBED8 (zinc finger BED-type containing 8)
- ZC3H6 (zinc finger CCCH-type containing 6)
- NBPF26 (NBPF member 26)
- SPACA6 (sperm acrosome associated 6)
- ZNF177 (zinc finger protein 177)
- ZNF540 (zinc finger protein 540)
- CCNL2 (cyclin L2)
- PARP6 (poly(ADP-ribose) polymerase family member 6)
- NBPF9 (NBPF member 9)
- PHF1 (PHD finger protein 1)
- NPIPA7 (nuclear pore complex interacting protein family member A7)
- MTERF2 (mitochondrial transcription termination factor 2)
- RBM4B (RNA binding motif protein 4B)
- INTS3 (integrator complex subunit 3)
- PKD1 (polycystin 1, transient receptor potential channel interacting)
- PRPF3 (pre-mRNA processing factor 3)
- ZMAT1 (zinc finger matrin-type 1)
- TSPYL2 (TSPY like 2)
- TENT4A (terminal nucleotidyltransferase 4A)
- NPIPA2 (nuclear pore complex interacting protein family member A2)
- ZNF554 (zinc finger protein 554)
- ZRANB2 (zinc finger RANBP2-type containing 2)
- FAM156B (family with sequence similarity 156 member B)
- HEMK1 (HemK methyltransferase 1, mitochondrial release factors N(5)-glutamine)
- POGZ (pogo transposable element derived with ZNF domain)
- ZSCAN30 (zinc finger and SCAN domain containing 30)
- FAM156A (family with sequence similarity 156 member A)
- CENATAC (centrosomal AT-AC splicing factor)
- GTF2IRD2 (GTF2I repeat domain containing 2)
- GIGYF1 (GRB10 interacting GYF protein 1)
- TNRC6A (trinucleotide repeat containing adaptor 6A)
- DCAF8 (DDB1 and CUL4 associated factor 8)
- NPIPA5 (nuclear pore complex interacting protein family member A5)
- CSAD (cysteine sulfinic acid decarboxylase)
- CLK4 (CDC like kinase 4)
- NPIPA3 (nuclear pore complex interacting protein family member A3)
- C2orf92 (chromosome 2 open reading frame 92)
- PILRB (paired immunoglobin like type 2 receptor beta)
- NPIPA1 (nuclear pore complex interacting protein family member A1)
- ECHDC2 (enoyl-CoA hydratase domain containing 2)
- RSRP1 (arginine and serine rich protein 1)
- ZNF862 (zinc finger protein 862)
- ZNF75A (zinc finger protein 75A)
- MARCHF6 (membrane associated ring-CH-type finger 6)
- ZNF514 (zinc finger protein 514)
- RNPC3 (RNA binding region (RNP1, RRM) containing 3)
- ARMCX4 (armadillo repeat containing X-linked 4)
- SLC25A27 (solute carrier family 25 member 27)
- ZNF789 (zinc finger protein 789)
- KHDC4 (KH domain containing 4, pre-mRNA splicing factor)
- PPP1R3F (protein phosphatase 1 regulatory subunit 3F)
- NPIPA8 (nuclear pore complex interacting protein family member A8)
- CLK1 (CDC like kinase 1)
- NPHP3 (nephrocystin 3)
- GABPB2 (GA binding protein transcription factor subunit beta 2)
- ZNF471 (zinc finger protein 471)
- PCF11 (PCF11 cleavage and polyadenylation factor subunit)
- INO80E (INO80 complex subunit E)
- LRRC37A3 (leucine rich repeat containing 37 member A3)
- MATCAP1 (microtubule associated tyrosine carboxypeptidase 1)
- TTC14 (tetratricopeptide repeat domain 14)
- NBPF14 (NBPF member 14)
- NBPF19 (NBPF member 19)
- TRIM52 (tripartite motif containing 52)
- ZNF248 (zinc finger protein 248)
- ZNF337 (zinc finger protein 337)
- LENG8 (leukocyte receptor cluster member 8)
- FAM193B (family with sequence similarity 193 member B)
- CELF6 (CUGBP Elav-like family member 6)
- ZNF594 (zinc finger protein 594)
- GTF2IRD2B (GTF2I repeat domain containing 2B)
- NBPF11 (NBPF member 11)
- PPP1R3E (protein phosphatase 1 regulatory subunit 3E)
- S100PBP (S100P binding protein)
- SUGP2 (SURP and G-patch domain containing 2)
- APBB3 (amyloid beta precursor protein binding family B member 3)
- UNKL (unk like zinc finger)
- DMTF1 (cyclin D binding myb like transcription factor 1)
- ZNF302 (zinc finger protein 302)
- TTLL3 (tubulin tyrosine ligase like 3)
- VPS45 (vacuolar protein sorting 45 homolog)
- TSC1 (TSC complex subunit 1)
- ERV3-1 (endogenous retrovirus group 3 member 1, envelope)
- TRMT10B (tRNA methyltransferase 10B)
- GPR135 (G protein-coupled receptor 135)
- TIGD7 (tigger transposable element derived 7)
